14,15-Epoxy-5,8,11-eicosatrienoic acid
Homo sapiens, Harmonizome dataset HMDB Metabolites of Enzymes

Link: http://www.hmdb.ca/metabolites/HMDB04264
Set type: metabolite
Association: protein-metabolite associations by manual literature curation
Measurement: association by literature curation

Genes (25):
CYP2A7, CYP2E1, CYP4B1, CYP2C19, EPHX2, CYP1B1, CYP2C9, CYP3A4, CYP2F1, CYP1A2, CYP2S1, CYP1A1, CYP2D6, CYP2C18, CYP3A43, CYP2A13, CYP2C8, CYP3A5, CYP2J2, CYP4X1, CYP19A1, CYP2B6, CYP2A6, CYP3A7, CYP4Z1
